microRNA set: AC009234.1
Species: Homo sapiens
Database: miEAA, NPInter mature

microRNAs (8):
- hsa-miR-300
- hsa-miR-374a-3p
- hsa-miR-374b-3p
- hsa-miR-381-3p
- hsa-miR-485-3p
- hsa-miR-487a-3p
- hsa-miR-539-3p
- hsa-miR-590-3p
